# Triple Negative Breast Neoplasms

Organism: Homo sapiens
Source: Comparative Toxicogenomics Database

Marker or mechanism genes (15):
- YAP1 (Yes1 associated transcriptional regulator): PMID 30703373
- KRAS (KRas proto-oncogene, GTPase): PMID 30654191
- RAD51 (RAD51 recombinase): PMID 34998818
- MIR2467 (microRNA 2467): PMID 35225430
- CXCL8 (C-X-C motif chemokine ligand 8): PMID 32512068
- ROR2 (ROR family WNT receptor 2): PMID 39428718
- RNF180 (ring finger protein 180): PMID 34998818
- KIFC1 (kinesin family member C1): PMID 26177331
- CDK2 (cyclin dependent kinase 2): PMID 33727089
- CDT1 (chromatin licensing and DNA replication factor 1): PMID 35048507
- LRP6 (LDL receptor related protein 6): PMID 24552774
- CDK6 (cyclin dependent kinase 6): PMID 33727089
- CDK4 (cyclin dependent kinase 4): PMID 33727089
- CCL2 (C-C motif chemokine ligand 2): PMID 32512068
- E2F6 (E2F transcription factor 6): PMID 35225430

Therapeutic target genes (4):
- MIR873 (microRNA 873): PMID 30654191
- PRMT5 (protein arginine methyltransferase 5): PMID 30957988
- ST8SIA6-AS1 (ST8SIA6 antisense RNA 1): PMID 35730485
- TLR9 (toll like receptor 9): PMID 24273604

Identifier: MESH:D064726
